Disease: spinal muscular atrophy
Species: Rattus norvegicus
Database: Alliance of Genome Resources disease annotations
Description: A motor neuron disease that is a degenerative neuromuscular disease characterized by lower motor neuron degeneration associated with progressive muscle weakness and atrophy.
Identifier: DOID:12377
Synonyms: adult onset spinal muscular atrophy; bulbospinal neuronopathy; distal spinal muscular atrophy; hereditary motor neuronopathies; hereditary motor neuronopathy; myelopathic muscular atrophy
Parent terms: is a motor neuron disease; is a spinal cord disease
Child terms with annotated genes: adult spinal muscular atrophy (1); childhood spinal muscular atrophy (4); Kennedy's disease (4); spinal muscular atrophy with lower extremity predominant (4); spinal muscular atrophy, Jokela type (2); autosomal dominant adult-onset proximal spinal muscular atrophy (3); X-linked distal spinal muscular atrophy 3 (1); autosomal recessive distal hereditary motor neuronopathy (10); autosomal dominant distal hereditary motor neuronopathy (18); neurogenic scapuloperoneal syndrome Kaeser type (1); scapuloperoneal spinal muscular atrophy (1); X-linked spinal muscular atrophy 2 (1)
Evidence codes: IEA electronic annotation

Associated genes (12):
- Ankrd1 (ankyrin repeat domain 1): implicated via orthology, IEA based on ANKRD1 (Hsa)
- Kif5a (kinesin family member 5A): implicated via orthology, IEA based on Khc (Dme)
- Smn1 (survival of motor neuron 1, telomeric): implicated via orthology, IEA based on SMN1 (Hsa), Smn (Dme), smn-1 (Cel), smn1 (Dre)
- Gars1 (glycyl-tRNA synthetase 1): implicated via orthology, IEA based on GARS1 (Hsa), GRS1 (Sce)
- Dpp6 (dipeptidyl peptidase like 6): implicated via orthology, IEA based on DPP6 (Hsa)
- Atp7b (ATPase copper transporting beta): implicated via orthology, IEA based on CCC2 (Sce)
- Ar (androgen receptor): implicated via orthology, IEA based on AR (Hsa)
- Atp7a (ATPase copper transporting alpha): implicated via orthology, IEA based on CCC2 (Sce)
- Hexb (hexosaminidase subunit beta): implicated via orthology, IEA based on HEXB (Hsa)
- Vapb (VAMP associated protein B and C): implicated via orthology, IEA based on VAPB (Hsa)
- Kif5b (kinesin family member 5B): implicated via orthology, IEA based on Khc (Dme)
- Gemin2 (gem (nuclear organelle) associated protein 2): implicated via orthology, IEA based on smi-1 (Cel)

Further genes annotated to more specific terms (42):
- Bicd2 (BICD cargo adaptor 2)
- Dnajb2 (DnaJ heat shock protein family (Hsp40) member B2)
- App (amyloid beta precursor protein)
- Bscl2 (BSCL2 lipid droplet biogenesis associated, seipin)
- Rtn2 (reticulon 2)
- Emilin1 (elastin microfibril interfacer 1)
- Slc5a7 (solute carrier family 5 member 7)
- Hspb3 (heat shock protein family B (small) member 3)
- Cryab (crystallin, alpha B)
- Cryaa (crystallin, alpha A)
- Reep1 (receptor accessory protein 1)
- Wars1 (tryptophanyl-tRNA synthetase 1)
- Asah1 (N-acylsphingosine amidohydrolase 1)
- Trpv4 (transient receptor potential cation channel, subfamily V, member 4)
- Uba1 (ubiquitin-like modifier activating enzyme 1)
- Dync1h1 (dynein cytoplasmic 1 heavy chain 1)
- Vwa1 (von Willebrand factor A domain containing 1)
- Chchd10 (coiled-coil-helix-coiled-coil-helix domain containing 10)
- Des (desmin)
- Ighmbp2 (immunoglobulin mu DNA binding protein 2)
- Plekhg5 (pleckstrin homology and RhoGEF domain containing G5)
- Coq7 (coenzyme Q7, hydroxylase)
- Vrk1 (VRK serine/threonine kinase 1)
- Nars1 (asparaginyl-tRNA synthetase 1)
- Fbxo38 (F-box protein 38)
- Sigmar1 (sigma non-opioid intracellular receptor 1)
- Hspb8 (heat shock protein family B (small) member 8)
- Hspb2 (heat shock protein family B (small) member 2)
- Mospd4 (motile sperm domain containing 4)
- mt-Nd6 (NADH dehydrogenase 6, mitochondrial)
- Sord (sorbitol dehydrogenase)
- Ddx20 (DEAD-box helicase 20)
- Vps54 (VPS54 subunit of GARP complex)
- Sptan1 (spectrin, alpha, non-erythrocytic 1)
- Dctn1 (dynactin subunit 1)
- Bicd1 (BICD cargo adaptor 1)
- Hspb1 (heat shock protein family B (small) member 1)
- Bag3 (BAG cochaperone 3)
- Chchd2l3 (coiled-coil-helix-coiled-coil-helix domain containing protein 2-like 3)
- Psmb1 (proteasome 20S subunit beta 1)
- Gdnf (glial cell derived neurotrophic factor)
- Vapa (VAMP associated protein A)
